Organism: Homo sapiens
Source: Probes & Drugs

Targets (8):
- CSF1R (colony stimulating factor 1 receptor): inhibitor; biochemical pActivity 6.52
- FLT3 (fms related receptor tyrosine kinase 3): inhibitor; biochemical pActivity 6.52
- HDAC6 (histone deacetylase 6): biochemical pActivity 5.71
- KIT (KIT proto-oncogene, receptor tyrosine kinase): inhibitor; biochemical pActivity 6.52
- KMT2A (lysine methyltransferase 2A): biochemical pActivity 4.4
- MAPT (microtubule associated protein tau): biochemical pActivity 4.55
- MEN1 (menin 1): biochemical pActivity 4.4
- PDGFRB (platelet derived growth factor receptor beta): inhibitor; biochemical pActivity 6.0

Compound: GTP-14564
